Organism: Homo sapiens
Source: DisGeNET, all sources
Class: Disease or Syndrome

Score 0.3 or more (1):
CASR

Score 0.1 to 0.3 (1):
- PTH (parathyroid hormone)

Score below 0.1, mostly text-mined (22):
- AP2S1 (adaptor related protein complex 2 subunit sigma 1)
- GNA11 (G protein subunit alpha 11)
- CDKN1B (cyclin dependent kinase inhibitor 1B)
- MEN1 (menin 1)
- ADRA1A (adrenoceptor alpha 1A)
- ADRA2B (adrenoceptor alpha 2B)
- ATP2B1 (ATPase plasma membrane Ca2+ transporting 1)
- ATP2B2 (ATPase plasma membrane Ca2+ transporting 2)
- ATP2B3 (ATPase plasma membrane Ca2+ transporting 3)
- BCL2 (BCL2 apoptosis regulator)
- BRS3 (bombesin receptor subtype 3)
- CALCA (calcitonin related polypeptide alpha)
- CD59 (CD59 molecule (CD59 blood group))
- EDNRA (endothelin receptor type A)
- GPR42 (G protein-coupled receptor 42)
- HPT (hypoparathyroidism)
- RNASE1 (ribonuclease A family member 1, pancreatic)
- SSTR4 (somatostatin receptor 4)
- LPAR2 (lysophosphatidic acid receptor 2)
- CXCR6 (C-X-C motif chemokine receptor 6)
- ACKR3 (atypical chemokine receptor 3)
- CDC73 (cell division cycle 73)

Disease: Familial benign hypercalcemia
UMLS: C1809471
